Organism: Homo sapiens
Source: ChEA3 tissue library, lymphatic
Content: genes co-expressed with the factor in samples of this tissue

Co-expressed genes (300):
JAML, MPZL3, SLFN12L, C11orf21, KCTD7, NMUR1, SLA2, IL18RAP, DNAI2, CD96, SGSH, GPR132, PRF1, BIN2, RNF125, FGD3, TC2N, STK38, SKAP1, STN1, SAMD3, TRGV10, GPR15, ABCA2, PTPN22,
COLQ, PRSS38, CBLB, SELPLG, GZMH, TRERF1, MFNG, FGFBP2, CCR3, PTPN4, NLRC3, SOS1, GPR171, RP11-445P17.6, RP11-705C15.2, IGLV3-13, PREX1, PPP2R2B, MYO1F, SPN, C2CD4D, ZAP70, TRGV9, CIMAP2, CCL5,
SLC4A10, CDC42SE1, ZKSCAN8, RP11-402J7.2, CRACR2A, TNFSF14, KIT, STAT4, DNM1P31, TINF2, RUNX2, AC007325.1, NPRL2, MTND4LP24, IRF9, LRRC37A9P, TBC1D31, SH2D1B, TRAF3IP3, CASP8, APOL3, THEM5, ALG12, ARHGEF6, RAET1K,
SLAMF6P1, SCML4, TBX21, INPP4A, ERN1, NCR2, MATK, HNRNPA3P2, KLRC4-KLRK1, STK10, IGLV3-12, PCIF1, PIGV, CBLL1, KCNAB2, PTGER2, RP11-452D12.1, CTC-303L1.1, EXOC2, RAB37, B3GALT2, EFCAB8, CXCR3, S100A4, KLRB1,
ZBTB16, LILRP1, PRKCQ, TSPAN32, CACNA2D4, HLA-C, TRGC1, TRBV7-6, PLCD1, HELZ, TRGV7, DRC2, PATL2, SLA, AOAH, ITGAL, LPAR6, CASS4, S1PR5, PTGDR, PYHIN1, PLEKHG3, TBCC, LCK, MEI1,
UBE2L6, IFITM1, LTA4H, SEPSECS, AP000350.10, DAZAP2, RBL2, SLC25A35, KLHL28, TTC16, TNFAIP3, RP11-325L12.5, FTH1P22, EMBP1, GIMAP2, EMB, CRYBG2, RP11-1094M14.7, IST1, NCR1, ABHD13, KANSL3, KLF12, RP11-443F16.1, HENMT1,
RP11-1094M14.8, DGLUCY, ZFYVE28, SLC35G6, RP11-460G11.2, CENPK, SNAI3, MTCO2P20, CD226, DOK2, RDM1, AK8, RASSF1, RPSAP6, CD52, DHX35, RCBTB2, STAT1, IL2RG, SACM1L, CXCR6, ST3GAL1, PRAM1, PIK3R5, RP11-247I13.3,
FKBP11, TOMM20P2, EMP3, NIBAN1, DIP2A, ANKRD27, RP11-325O24.2, TMEM94, ARMC7, MADD, FCRL6, DUSP10, GPR68, MRFAP1L1, LILRP2, AC094019.4, INPP5K, SLAMF6, KLRK1, ATG13, RP11-686D22.10, UNC13D, TAPBPL, P2RY8, CBX3P2,
RTP4, CCNDBP1, CORO7, RP11-2H8.3, SLC25A38, PIK3CD, UBAC2, PARP8, AP1G2, RORA, TEX30, RPA1, INPP4B, ICAM3, IL12RB1, LSP1, FAM120B, C16orf54, BACC1, CST7, TMEM71, RP4-742C19.12, PLCXD2, SH3GL1P1, AC096582.9,
IL9R, KIF22, TTC31, BCAS2P2, SPDYE21, PYROXD2, MIF4GD, CDC14A, TRGV8, EPHA4, LPXN, PCID2, SRMP2, HOPX, RP4-738P11.4, GALC, ZBP1, UTS2, HLA-A, TRBC1, RP11-295B17.6, BMAL1, TYRO3P, RUNX3, CLIC3,
ARL14EP, CD7, ABITRAMP1, SHMT1P1, WDR54, PDZD4, FLT3LG, IPCEF1, LL0XNC01-116E7.4, CAPN12, TES, ERAP1, SEPTIN7P1, HPS1, PTPRCAP, MSX2P1, TTC39C, SF3A1, RP11-114H7.1, ARL4C, MRPL10, TPP2, LCP2, BORCS5, SLC35A4,
PPIAP30, GALM, AKR1C7P, GATA3, ARHGDIB, MARS2, M6PR, UPK3BP1, AC018634.9, HERC6, RPAP1, AGPAT4, RPEP5, CTB-127M13.1, TMIGD2, TRBV7-3, SIGLEC7, SLF1, H2AC3P, CPNE7, RGS14, OR2T8, ARL6IP6, METTL23, CLDND1

Transcription factor: ZNF683 (zinc finger protein 683)
